PMC10097674-41598 2023 32452 MOESM4 ESM.xlsx-Sheet1-Up
Homo sapiens, Enrichr library Rummagene signatures

Study: PMC10097674
Set type: gene sets mined from supplementary tables of open-access papers
Resource: https://rummagene.com/

Labelled up (11):
ACTB, BGN, EEF2, GP1BB, HSPB1, LMOD1, PLEKHO2, PRDX1, SND1, TIMP1, TRIM21
